# maze

Organism: Homo sapiens
Source: Harmonizome dataset GeneRIF Biological Term Annotations
Set type: biological term
Association: gene-biological term associations from literature-supported statements describing functions of genes
Measurement: association by literature curation

Genes (9):
- MAPT (microtubule associated protein tau)
- TGFB1 (transforming growth factor beta 1)
- CRHR1 (corticotropin releasing hormone receptor 1)
- AMFR (autocrine motility factor receptor)
- BDNF (brain derived neurotrophic factor)
- NPY1R (neuropeptide Y receptor Y1)
- PSEN1 (presenilin 1)
- APP (amyloid beta precursor protein)
- MAOA (monoamine oxidase A)
